YBX1 (Y-box binding protein 1)
Homo sapiens, ChEA3 tissue library, pancreas

Content: genes co-expressed with the factor in samples of this tissue

Co-expressed genes (300):
SERBP1, RP11-641D5.1, GPSM2, TAF5, TTK, NOC3L, HMMR, RPL36A, PDAP1, KLHL4, NRROS, TMPO, KIF20B, AC104843.3, RPL39, KIF15, CCDC15, CUL4B, KNL1, RP11-761N21.2, LMNB1, YBX1P1, SNRPGP2, RP11-819M15.2, RP11-137J7.3,
KIF14, RPL24P7, ANP32E, BUB1, KIF11, DLGAP5, SH3KBP1, PRTN3, DDX50, OGFRL1, SGO2, HK2P1, BLM, BUB1B, PHF6, DEPDC1, CSE1L, LRRC40, NDC1, CENPH, RP11-283C24.2, RPS24, RUMY4, RP11-77K12.1, ANLN,
TAF4B, INTS13, DNA2, NEDD1, DDX50P2, RPA1, DUXAP8, STIL, PARPBP, RAD54B, AC009302.2, RP11-3J10.7, PLK4, DTL, ERCC6L, CKAP2, ZMYM1, OLA1, HASPIN, MYBL1, NDUFV3, TCFL5, SNRPEP4, PAK2, NCAPG,
TOPBP1, KIF18A, RUMY2, RUMY1, RPL17P22, SLC5A3, DNAJC2, CKS1BP3, HSPE1P3, NOLC1, DKKL1, NUCLEOLIN, AIFM1, HOXB8, RNF182, HNRNPF, KIF2C, CCT4, UBA2, RPAP3, SRPK1, ARHGAP11A, CDC25A, SPACDR, UTP14A,
NUF2, MRPL30, HJURP, MND1, RUMY3, RAB27B, LMNB2, GINS1, AC079776.4, MSH2, GINS4, CCNA2, IPO11, ZNF367, TDGP1, RP11-80H5.5, NKRF, MRPS6, ARHGAP19, DHFR, CKAP5, ADSS2, NPM1, ME2, CENPI,
CEP55, EMD, C9orf40, CCZ1, S1PR5, CBX3, DOCK11, ZPR1, AC007919.18, PRPF40A, USP28, LYPLA1, SLF1, BZW2, CDK1, NUSAP1, PPIAP9, RPS2, SMNDC1, MOB1A, DLAT, RP11-618P17.4, HSPA4, CYCSP45, RAD18,
PTENP1, EPOP, ORC1, USP1, C1QL4, DCP2, SUPT16HP1, DLX4, FAM81A, PAICS, RP11-382N13.3, WDHD1, MRE11, TFAP2A, PRRX2, CLEC2B, AP000936.1, CCDC77, POLR3G, LAS1L, FOXD2, NEK2, SMS, UBE2SP2, LIN9,
MCM6, RFLNB, PTMA, ZNF280C, CDCA7L, DCAF8L2, ARMC10P1, RHOT1, RAP2B, ASPM, NAP1L4, GSPT1, CORO1C, ECT2, CHEK1, RP11-203P23.2, PDHX, RP11-15K19.2, SFRP1, CCT3, TXNDC2, QKI, HNRNPA1P10, CEP57L1, DEK,
XPO1, RP11-390K5.1, MCM10, HSPB1P1, DBF4, DSCC1, ATP11C, RPS7P14, RP11-681N23.1, SAE1, DCLRE1B, CKAP2L, APOBEC3C, SET, STK26, FANCB, RPIA, RTTN, AP1S1, BRIP1, NLN, SNX3, PRIM1, TOP2A, OSBPL11,
RPS7, GID4, CYB5B, CAPZA1, RTL3, VIM, HMGB2, HMGN4, CIP2A, SIX1, PMCH, RPS17P5, RP11-10G12.1, RECQL, STRN, STYX, NCAPD3, CDCA2, NAA15, ZFP69, HMGB1P10, RPL24P4, RP11-575G13.2, MELK, DCUN1D5,
PRC1, IPO8, CUL5, PPM1G, MCM7, AC243687.1, METAP2, C18orf54, ICAM5, UBE2SP1, CBL, MREG, AP000619.6, RPL26, SHCBP1, RPLP2, TEX19, RACGAP1, USP39, LTA4H, HENMT1, JADE3, OSR1, NASP, RRAS2,
RP11-321A17.3, CDK19, CENPA, RP11-550F7.1, MCTP1, UTP18, BUD13, SLC39A10, EEF1B2P6, GCNT2, RP11-424C20.2, KMT5A, CCNHP1, LSM12P1, KIF23, WT1, ACOT7, SASS6, CBX3P9, MICB, KIF4A, PGAM5, RP11-466H18.1, SPDL1, RP11-321N4.5
